GOMF_ALL_TRANS_RETINOL_DEHYDROGENASE_NADPLUS_ACTIVITY
Homo sapiens, MSigDB 2026.2.Hs, GO molecular function

all-trans-retinol dehydrogenase (NAD+) activity

Exact source: GO:0004745

Members (20):
- RDH11 (retinol dehydrogenase 11)
- AKR1C3 (aldo-keto reductase family 1 member C3)
- ADH1A (alcohol dehydrogenase 1A (class I), alpha polypeptide)
- DHRS7C (dehydrogenase/reductase 7C)
- SDR16C5 (short chain dehydrogenase/reductase family 16C member 5)
- HSD17B6 (hydroxysteroid 17-beta dehydrogenase 6)
- DHRS3 (dehydrogenase/reductase 3)
- RDH10 (retinol dehydrogenase 10)
- ADH1C (alcohol dehydrogenase 1C (class I), gamma polypeptide)
- ADH1B (alcohol dehydrogenase 1B (class I), beta polypeptide)
- RDH5 (retinol dehydrogenase 5)
- ADH6 (alcohol dehydrogenase 6 (class V))
- ADH7 (alcohol dehydrogenase 7 (class IV), mu or sigma polypeptide)
- DHRS9 (dehydrogenase/reductase 9)
- RDH8 (retinol dehydrogenase 8)
- RDH16 (retinol dehydrogenase 16)
- ADH4 (alcohol dehydrogenase 4 (class II), pi polypeptide)
- RDH12 (retinol dehydrogenase 12)
- SDR9C7 (short chain dehydrogenase/reductase family 9C member 7)
- HSD17B13 (hydroxysteroid 17-beta dehydrogenase 13)
